Organism: Homo sapiens
Source: Harmonizome dataset GO Biological Process Annotations 2015
Set type: biological process

Genes (15):
SETDB1, SALL4, TAF8, SBDS, GINS4, DMBT1, BRD4, BRCA2, ZPR1, PALB2, INTS1, PRPF19, NDEL1, GINS1, NCAPG2

Set: inner cell mass cell proliferation
The proliferation of cells in the inner cell mass. (Gene Ontology, GO_0001833)
Link: http://amigo.geneontology.org/amigo/term/GO:0001833
